# detection of mechanical stimulus involved in sensory perception of pain

Organism: Homo sapiens
Source: Harmonizome dataset GO Biological Process Annotations
Set type: biological process
Association: gene-biological process associations from curated gene annotations
Measurement: association by literature curation

The series of events involved in the perception of pain in which a mechanical stimulus is received and converted into a molecular signal. (Gene Ontology, GO_0050966)

Genes (9):
- GRIN2B (glutamate ionotropic receptor NMDA type subunit 2B)
- TRPA1 (transient receptor potential cation channel subfamily A member 1)
- HTR2A (5-hydroxytryptamine receptor 2A)
- ITGA2 (integrin subunit alpha 2)
- NTRK1 (neurotrophic receptor tyrosine kinase 1)
- FYN (FYN proto-oncogene, Src family tyrosine kinase)
- ASIC3 (acid sensing ion channel subunit 3)
- TNF (tumor necrosis factor)
- KCNA1 (potassium voltage-gated channel subfamily A member 1)

Link: http://amigo.geneontology.org/amigo/term/GO:0050966
